# early phagosome membrane

Organism: Homo sapiens
Source: Gene Ontology annotations
Aspect: cellular component
Evidence codes: IDA direct assay; IEA electronic annotation; ISS sequence or structural similarity

The lipid bilayer surrounding an early phagosome.

Genes annotated directly (3):
- APPL2 (adaptor protein, phosphotyrosine interacting with PH domain and leucine zipper 2): located in, ISS; IEA
- MTMR4 (myotubularin related protein 4): is active in, IDA PMID:31543504
- RAB31 (RAB31, member RAS oncogene family): located in, ISS; IEA

Identifier: GO:0036186
Synonyms: early phagocytic vesicle membrane
Parent terms: is a phagocytic vesicle membrane; part of early phagosome
